# Embryonic Lethality Prior To Organogenesis, Complete Penetrance MP:0014259

Organism: Mus musculus
Source: Enrichr library MGI Mammalian Phenotype Level 4 2024
Set type: genes associated with a phenotype
Resource: http://www.informatics.jax.org/

Genes (75):
- 4933427D14Rik (RIKEN cDNA 4933427D14 gene)
- Aars1 (alanyl-tRNA synthetase 1)
- Aasdhppt (aminoadipate-semialdehyde dehydrogenase-phosphopantetheinyl transferase)
- Actr8 (ARP8 actin-related protein 8)
- Alg14 (asparagine-linked glycosylation 14)
- Ap2s1 (adaptor-related protein complex 2, sigma 1 subunit)
- Atp2b1 (ATPase, Ca++ transporting, plasma membrane 1)
- Bcs1l (BCS1 homolog, ubiquinol-cytochrome c reductase complex chaperone)
- Borcs6 (BLOC-1 related complex subunit 6)
- Ccdc59 (coiled-coil domain containing 59)
- Cdin1 (CDAN1 interacting nuclease 1)
- Cenpo (centromere protein O)
- Clp1 (CLP1, cleavage and polyadenylation factor I subunit)
- Clpx (caseinolytic mitochondrial matrix peptidase chaperone subunit)
- Ctps1 (cytidine 5'-triphosphate synthase 1)
- Dbr1 (debranching RNA lariats 1)
- Dctn6 (dynactin 6)
- Ddx3x (DEAD box helicase 3, X-linked)
- Ddx59 (DEAD box helicase 59)
- Dohh (deoxyhypusine hydroxylase/monooxygenase)
- Dolk (dolichol kinase)
- Elof1 (ELF1 homolog, elongation factor 1)
- Exoc2 (exocyst complex component 2)
- Exosc1 (exosome component 1)
- Fastkd5 (FAST kinase domains 5)
- Glrx3 (glutaredoxin 3)
- Hlcs (holocarboxylase synthetase (biotin- [propriony-Coenzyme A-carboxylase (ATP-hydrolysing)] ligase))
- Ipo11 (importin 11)
- Isca1 (iron-sulfur cluster assembly 1)
- Kansl3 (KAT8 regulatory NSL complex subunit 3)
- Kars1 (lysyl-tRNA synthetase 1)
- Mars2 (methionine-tRNA synthetase 2 (mitochondrial))
- Mcrs1 (microspherule protein 1)
- Med20 (mediator complex subunit 20)
- Mepce (methylphosphate capping enzyme)
- Mov10 (Mov10 RISC complex RNA helicase)
- Mrm3 (mitochondrial rRNA methyltransferase 3)
- Mrpl22 (mitochondrial ribosomal protein L22)
- Mrpl3 (mitochondrial ribosomal protein L3)
- Mrpl44 (mitochondrial ribosomal protein L44)
- Mrps18c (mitochondrial ribosomal protein S18C)
- Mrps22 (mitochondrial ribosomal protein S22)
- Mrps25 (mitochondrial ribosomal protein S25)
- Nars2 (asparaginyl-tRNA synthetase 2 (mitochondrial)(putative))
- Ndufa9 (NADH:ubiquinone oxidoreductase subunit A9)
- Ndufs8 (NADH:ubiquinone oxidoreductase core subunit S8)
- Obsl1 (obscurin-like 1)
- Pmpcb (peptidase (mitochondrial processing) beta)
- Pold2 (polymerase (DNA directed), delta 2, regulatory subunit)
- Polr1a (polymerase (RNA) I polypeptide A)
- Prim1 (DNA primase, p49 subunit)
- Psmd11 (proteasome (prosome, macropain) 26S subunit, non-ATPase, 11)
- Rab11a (RAB11A, member RAS oncogene family)
- Riok1 (RIO kinase 1)
- Rpain (RPA interacting protein)
- Rps27 (ribosomal protein S27)
- Rreb1 (ras responsive element binding protein 1)
- Sdhaf2 (succinate dehydrogenase complex assembly factor 2)
- Ska2 (spindle and kinetochore associated complex subunit 2)
- Son (Son DNA binding protein)
- Sptssa (serine palmitoyltransferase, small subunit A)
- Srsf7 (serine and arginine-rich splicing factor 7)
- Strn3 (striatin, calmodulin binding protein 3)
- Taf13 (TATA-box binding protein associated factor 13)
- Tardbp (TAR DNA binding protein)
- Tasor (transcription activation suppressor)
- Timm22 (translocase of inner mitochondrial membrane 22)
- Tpk1 (thiamine pyrophosphokinase)
- Tubgcp4 (tubulin, gamma complex component 4)
- Ube2m (ubiquitin-conjugating enzyme E2M)
- Washc4 (WASH complex subunit 4)
- Wbp11 (WW domain binding protein 11)
- Ylpm1 (YLP motif containing 1)
- Zc3h4 (zinc finger CCCH-type containing 4)
- Zwint (ZW10 interactor)
